Transcription factor: Sp100 (nuclear antigen Sp100)
Species: Mus musculus
Database: DoRothEA, low-confidence levels D and E
Confidence scale: A (highest, curated) to E (lowest, predicted from motifs or co-expression)

Confidence E, positive mode of regulation (592):
Ccr4, Tspan32, Ctla4, Icosl, Tagap1, Isg20, Dennd1c, Tacc3, Gfi1, Ifngr2, Mpzl3, Ccdc28b, Traf3ip3, Fcgr2b, Kynu, Il23a, Slc12a3, 1700113H08Rik, Dnajc5b, Inpp5d, Sh2d2a, Pld4, Cd52, Coro1a, Oas1d,
Patl2, Clnk, Cd22, Casp1, Cd200r4, Cdhr1, S1pr5, Acap1, Cyfip2, Gzma, Tec, Ctss, Kcna3, Lst1, Pdcd1, Ifi208, Ptprc, Igsf6, Pgghg, Klrk1, Sidt1, Cmtm7, Adam28, Def6, Tdo2,
Slc17a9, Rgs1, Sirpb1c, H2-DMa, Zbp1, Oas1b, Arhgef1, Tnfrsf17, Pnma3, Jchain, Angptl6, Pax5, Tcf7, Fcrla, Cd3d, Trpv2, Pik3cg, Gzme, Septin6, Camk4, Tmem71, Abi3, Snai3, Slc15a2, Tbc1d10c,
Mx2, Btn2a2, Ralgps2, Scimp, Cxcl9, Fcnb, Ncf4, Wdfy4, Zfp217, Gpr19, Cd37, Trim59, Necap2, Lax1, Lcp1, Cnpy3, Cnr2, Kbtbd8, Sh3kbp1, Tmc6, Tnfsf9, Ptpn2, Tbc1d32, Cd3g, Apol11a,
Aim2, Mill2, Nkg7, Oas1e, Itpripl1, Slfn2, Ccdc88c, Susd3, Tnfsf13b, Evi2a, Abca7, Hdc, Tnfrsf13c, Txk, Wnt10b, Tagap, Il2rg, Capza1, Cd8a, Klrg1, Cyth4, Sema7a, Zbtb32, Klhl6, Apol9a,
Tnfaip8, Itgb7, Slamf1, Tnfaip3, Prdm1, Cd69, Arhgap4, Myo1f, Ikzf3, Skap1, Adgrg5, Cd72, Gata3, Cd180, P2ry10, Mill1, Pcnx2, Fam107b, Slfn3, Ly9, Cd200r3, Slc16a6, Runx2, Samd9l, Jak3,
Pik3r6, Rasal3, Ankrd55, Arhgap45, Fcer2a, Itgax, Cd96, Emid1, Mov10, Gldc, Pde7a, Apol10b, Runx3, Kcnn4, Adamdec1, Bcl2a1b, Mei1, Stat4, Oas1a, Pde4b, Cxcr4, H2-Ea, Col4a4, Cd48, Tap2,
Sema4d, Eaf2, Ptger4, Hells, Cpne5, Hvcn1, Cd70, Dennd2d, Tnr, Odf2l, Gpr18, Parp12, Gipr, Eomes, Irf4, Cd47, Spn, Gzmb, Sirpb1b, Gzmn, Ube2l6, Tmem106a, Csf2ra, Milr1, Derl3,
Cyba, Ly6e, Pla2g7, Adam8, Pbx4, Lpxn, Atg16l2, Psme2, Ccl19, Dnai2, Ltk, Grap2, Gpr15, Lif, Atf7ip2, Sp110, Cd300a, Btla, Plxdc1, Ceacam10, Sash3, Snx20, Gpr65, Clec2i, Vwa5a,
Cd300ld4, Mctp2, Tlr6, Apba2, Relt, Clec2h, Gramd1b, Carmil2, Sit1, Il21r, Nckap1l, Fcrl5, Fcgr3, Cd84, Wipf1, Tshz2, Gngt2, Treml2, Gapt, Slfn4, Hmgn1, Itk, Cd6, Klrb1c, Cd300ld2,
Klrd1, Cd8b1, Calhm6, Rnaset2b, Jsrp1, Apol11b, Unc13d, Bend4, Apol10a, Serpinb9b, Cimap1b, Epsti1, Serpinb9, Ltb, Rasgrp3, AW551984, Itga4, Foxp3, Gzmf, Cd200r1, Myo1g, Il7, Lcp2, Akna, Irf5,
Plcg2, Tmc8, Acat1, Cd27, Ano9, Tmem154, Apol9b, Fcmr, Plxnc1, Cd247, Ccl22, Ubash3a, Clec2g, Ido1, Alpk2, Armh1, Tfr2, Parvg, Cxcl16, Pik3cd, Hcst, Olr1, Il10ra, Traf5, Oas1c,
Arhgap22, Fgd3, P2rx5, Atp2a3, Themis, Ttc16, Kdm2b, Gpr55, Vav1, Arhgap15, Lsm8, Wnt10a, Fcho1, Serpinb9h, Arhgap25, Ccdc88b, Oas1g, Oasl1, Nod2, Cd80, Mcoln2, Ikzf1, Cmtm3, Serpinb9d, Arhgdib,
Prkcq, Oas1h, Ptpn6, Ceacam1, Oas1f, Serpinb9e, Stap1, Coro7, Fkbp11, Trim75, Bank1, Klrb1, Dock10, Dapp1, Ptgds, Klrb1f, Bin2, Crlf3, Irf7, Vpreb3, Sla2, Gmfg, Plch2, Map4k1, Slamf8,
Cst7, Gzmg, Rhoh, Slamf7, Fam20a, Nuggc, Capza1b, Tespa1, Mx1, H2-DMb2, Card11, Serpinb9g, Prf1, Rassf5, Cd38, C2, Emb, Tmem176b, Psd4, Sell, Bcl11b, Lef1, Kntc1, Irf3, Arap2,
Cd5, Cd3e, Adgre1, Parp14, Il2rb, Clec4a1, Dock8, Hdac10, Ccnd2, Acsl6, Cd200r2, Lag3, Cxcl11, Eml4, Pmaip1, Cr2, Tlr7, Shisa8, Plac8, Cep152, Lsp1, Hsh2d, Pnoc, Tnfsf14, Ngly1,
Ccl3, Ap1s3, Trim14, Slfn1, Tap1, Xaf1, Gzmk, Rhbdf2, Dusp2, Rnaset2a, Cd19, Arhgap30, Tmem243, Nagk, Aifm3, Clec2d, Stambpl1, Tbx21, Cd53, Limd2, Itgal, Csk, Tdp1, Ipcef1, Kmo,
Ccl4, Clec2e, Oas2, Ptpn22, Fcrl2, H2-Ob, Cyth1, Cenpk, Psmb9, Cd79b, Gpsm3, Zap70, Dthd1, Evi2b, Lpar6, Nlrc3, Gpr183, Fmnl1, Serpinb9f, Agap2, Fchsd1, Spib, Kif21b, Sytl1, Sirpa,
Blk, Mmp9, Mzb1, Cxcl10, Mybl1, Klrb1a, Gga2, Matk, Cerkl, H2-Oa, Tnfrsf4, Zfp831, Klrb1b, Crtam, St8sia4, Cd79a, Cxcr6, Tbc1d31, Cd7, Evl, Fcrl1, Adamts14, Celsr1, Cd300ld5, Macc1,
Cd28, Ccser1, Rab37, Ccr7, Tmem156, Gbp5, Zc3h12d, Fas, Scml4, Gprin3, Cibar2, Rgs10, Stk4, Sel1l3, Was, Cd300ld, Plcb2, Ly96, Fyb1, Rubcnl, Cd300lf, Lmnb1, Helb, Dgka, Serpinb9c,
Irag2, Clmb, Cd300ld3, Pou2f2, B2m, Il4i1, Sirpb1a, Sting1, Cd83, H2-DMb1, Arl4c, Spns3, Sh2d1a, Ccr5, Gzmd, Ciita, Gzmm, Bcl2a1a, Evi2, Gzmc, Pstpip1, Aoah, Ncf1, H2bc14, Ctsw,
Cxcl12, Rasgrp1, Cd2, Arhgap9, Ifi213, Sema4a, Irf9, Ifi214, Vmo1, Rnf166, Ccl5, Nlrc5, Psme1, Pabpc1l, Limk2, Samd3, Niban3, H2-Eb2, Casp8, Pram1, Ms4a1, Orc6, Fcrl6, Dock2, Il12rb1,
Il24, Bcl2a1c, Zmynd15, Cd244a, Ly86, Cd74, H2-Ab1, Septin1, Psmb8, Marchf1, Spock2, Slc4a8, Rac2, Pou2af1, Exoc3l4, Ccr2, Btk, Dnah8, Sstr3, Lta, Nup210, Acrbp, Cytip, Lck, Adpgk,
Il34, Parp8, Tnfrsf18, Nme8, Cd226, Ceacam2, Mlkl, Tnfrsf13b, Osbpl3, Bcl2a1d, Ptpn7, Tigit, Psme2b, Pim2, Il18rap, Samsn1, Slc49a3
